Organism: Homo sapiens
Source: Harmonizome dataset GO Biological Process Annotations 2025
Set type: biological process
Association: gene-biological process associations from curated gene annotations
Measurement: association by literature curation

Genes (1):
- MEGF10 (multiple EGF like domains 10)

Gene set: skeletal muscle satellite cell proliferation
The multiplication or reproduction of satellite cells, resulting in the expansion of the cell population. Satellite cells are quiescent cells that are located between the basal lamina and the plasmalemma of the muscle fiber, which are the main contributors to postnatal muscle growth. In adult muscle, satellite cells become activated to divide and differentiate in response to muscle damage. (Gene Ontology, GO_0014841)
Link: http://amigo.geneontology.org/amigo/term/GO:0014841
